Phenotype: abnormal testosterone level
Species: Mus musculus
Database: Mouse Genome Informatics, Mammalian Phenotype annotations of single-gene genotypes
Description: anomaly in the concentration of a potent androgen that promotes development of male secondary sex characteristics and the development of spermatozoa and may regulate sexual desire and help maintain bone and muscle health in both males and females
Identifier: MP:0011385
Parent terms: is a abnormal hormone level
Child terms with annotated genes: abnormal circulating testosterone level (74)

Genes whose perturbation gives this phenotype (13):
- Abca1 (ATP-binding cassette, sub-family A member 1): Abca1<tm1Jdm>/Abca1<tm1Jdm> PMID:15026428
- Hsd3b6 (hydroxy-delta-5-steroid dehydrogenase, 3 beta- and steroid delta-isomerase 6): Hsd3b6<tm1.2Hokh>/Hsd3b6<tm1.2Hokh> PMID:37117756
- Cyp17a1 (cytochrome P450, family 17, subfamily a, polypeptide 1): Cyp17a1<tm1Vpap>/Cyp17a1<+> PMID:15890676
- H3f4 (H3.4 histone, cluster member): H3f4<em1Aha>/H3f4<em1Aha> PMID:39624989
- Nr5a1 (nuclear receptor subfamily 5, group A, member 1): Nr5a1<tm1.1Hain>/Nr5a1<tm1.1Hain> PMID:21820362
- Bmyc (brain expressed myelocytomatosis oncogene): Bmyc<tm1Mpo>/Bmyc<tm1Mpo> PMID:22869780
- Pde8a (phosphodiesterase 8A): Pde8a<tm1Dgen>/Pde8a<tm1Dgen> PMID:17172443
- Hsd17b3 (hydroxysteroid (17-beta) dehydrogenase 3): Hsd17b3<tm1.2Mpo>/Hsd17b3<tm1.2Mpo> PMID:32190925
- Tmprss2 (transmembrane protease, serine 2): Tmprss2<tm2.1(ETV1)Sho>/Tmprss2<tm2.1(ETV1)Sho> PMID:23512661
- Prkaa1 (protein kinase, AMP-activated, alpha 1 catalytic subunit): Prkaa1<tm1Sbj>/Prkaa1<tm1Sbj> PMID:35459945
- Sgpl1 (sphingosine phosphate lyase 1): Sgpl1<Gt(ROSA)78Sor>/Sgpl1<Gt(ROSA)78Sor> PMID:19056881
- Lhcgr (luteinizing hormone/choriogonadotropin receptor): Lhcgr<tm1.1Pnara>/Lhcgr<+> PMID:23861372
- Npy2r (neuropeptide Y receptor Y2): Npy2r<tm1.1Hhz>/Npy2r<tm1.1Hhz> PMID:17272395

Further genes annotated to more specific terms (70):
Adra1b, Gnrhr, Ddr2, Lhx9, Por, Psap, Brdt, Lhb, Avpr1b, Cdkn1b, Csnk1g2, Ndufa13, Lin28a, Pepd, Guf1, Wwox, Lep, Tent5d, ww1, Fshr, Dhh, Ggt1, Prokr2, Bmi1, Hmgn3,
Fkbp4, Kiss1r, Alk, Magel2, Cdkn2c, Akt2, Ar, Nhlh2, Ncoa1, Cga, Sry, Npr1, Chst8, Timp1, Safb, Csf1, Otx1, Tsc22d3, Acsbg1, Zbtb16, Kdm5c, Gprc6a, Pyy, Irs2, Kiss1,
repro19, Srgap3, Ifitm1, Lgals3, Prl3c1, Egr1, Npepps, Ghr, Nr5a2, Plekha1, Cyp19a1, Nr0b2, Lrp2, Cux1, Esr1, Gata4, Nr3c1, Usp26, Vip, Nr1h3
